11906190-Table3a-2
Homo sapiens, Harmonizome dataset GeneSigDB Published Gene Signatures

Study: PMID:11906190
Link: http://genesigdb.org/genesigdb/signaturedetail.jsp?signatureId=11906190-Table3a-2
Set type: PubMedID
Association: gene-PubMedID associations by PubMedID of publication reporting gene signature
Measurement: association by data aggregation

Genes (9):
- TBC1D10B (TBC1 domain family member 10B)
- MT2A (metallothionein 2A)
- MT1E (metallothionein 1E)
- ELAPOR2 (endosome-lysosome associated apoptosis and autophagy regulator family member 2)
- MT1X (metallothionein 1X)
- DCXR (dicarbonyl and L-xylulose reductase)
- SLC35G6 (solute carrier family 35 member G6)
- MIIP (migration and invasion inhibitory protein)
- PCDH1 (protocadherin 1)
